peptide-N4-(N-acetyl-beta-glucosaminyl)asparagine amidase activity (GO:0000224)
Homo sapiens, miEAA, GO Annotations indirect mature

microRNAs (1):
hsa-miR-186-5p
